# Meiotic synapsis

Organism: Homo sapiens
Source: Harmonizome dataset Reactome Pathways 2014
Set type: pathway

Genes (57):
H2AX, H2BC11, SYCP3, H2BC21, SUN1, LMNA, H2BC26, H2AC6, H2BC12, ACD, STAG3, TERF2, H3-4, H2AC4, STAG1, H2BC17, SUN2, SMC3, RAD21, H2AC20, TEX12, SYCE1, SYCP1, H2BC5, H2AC18,
H2AB1, SYNE2, H4C1, TERF1, STAG2, BRCA1, H2BC3, ATR, H2AC14, H2AC7, H2AZ1, HSPA2, H2BC14, H2BC4, REC8, TINF2, LMNB1, H2BC12L, H2BC1, SMC1B, SMC1A, SYCE2, TERF2IP, H2BC15, H2BC9,
SYCP2, POT1, UBE2I, H2BC13, SYNE1, FKBP6, DIDO1

Link: http://www.reactome.org/PathwayBrowser/#/R-HSA-1221632
